# Abnormal Preimplantation Embryo Development MP:0009781

Organism: Mus musculus
Source: Enrichr library MGI Mammalian Phenotype Level 4 2024
Set type: genes associated with a phenotype
Resource: http://www.informatics.jax.org/

Genes (35):
- Cfap206 (cilia and flagella associated protein 206)
- Cttn (cortactin)
- Eif5a (eukaryotic translation initiation factor 5A)
- Plod3 (procollagen-lysine, 2-oxoglutarate 5-dioxygenase 3)
- Pcyt1a (phosphate cytidylyltransferase 1, choline, alpha isoform)
- Cox7b (cytochrome c oxidase subunit 7B)
- Tead4 (TEA domain family member 4)
- Hormad1 (HORMA domain containing 1)
- Ppp1cc (protein phosphatase 1 catalytic subunit gamma)
- Pcgf6 (polycomb group ring finger 6)
- Rbx1 (ring-box 1)
- Esco2 (establishment of sister chromatid cohesion N-acetyltransferase 2)
- Mybbp1a (MYB binding protein (P160) 1a)
- Capn2 (calpain 2)
- Kif11 (kinesin family member 11)
- Actr3 (ARP3 actin-related protein 3)
- Alppl2 (alkaline phosphatase, placental-like 2)
- Npat (nuclear protein in the AT region)
- Srsf3 (serine and arginine-rich splicing factor 3)
- Cdh1 (cadherin 1)
- Dhps (deoxyhypusine synthase)
- Pla2g3 (phospholipase A2, group III)
- Emg1 (EMG1 N1-specific pseudouridine methyltransferase)
- Rbm19 (RNA binding motif protein 19)
- Rnpc3 (RNA-binding region (RNP1, RRM) containing 3)
- Polr1a (polymerase (RNA) I polypeptide A)
- Aatf (apoptosis antagonizing transcription factor)
- Aurka (aurora kinase A)
- Nlrp2 (NLR family, pyrin domain containing 2)
- Cdk8 (cyclin dependent kinase 8)
- Gmnn (geminin)
- Exosc2 (exosome component 2)
- Polr1d (polymerase (RNA) I polypeptide D)
- Rpl38 (ribosomal protein L38)
- Xab2 (XPA binding protein 2)
